# ZNF705D (zinc finger protein 705D)

Organism: Homo sapiens
Source: ChEA3 tissue library, retina
Content: genes co-expressed with the factor in samples of this tissue

Co-expressed genes (300):
RP11-1396O13.13, C1orf141, SERPINA5, GPR37, GPR88, USH1C, CRYM, RP11-403I13.4, LIX1, SPAG6, AC083939.1, TRDN, RP1-66C13.4, ABCD2, UNC13C, NGFR, CFAP47, CFAP263, MYO3A, LMTK2, SLC6A6, TMEM221, DNAH17, MAPK4, CA2,
RP11-582E3.4, CDS2, HLF, TULP4, NTRK2, RASSF2, SPP1, SYNPR, OR3A2, CPEB3, NSF, DYNC1I1, RP11-707M1.1, PCSK2, FGF12, SOWAHA, ATP8A2, LINC03043, OR5AC4P, SCAMP5, DNAJC5, RP5-1187M17.10, KIAA0513, DRD1, OXR1,
C1orf115, AQP4, MOAP1, RRH, VWA1, SCG2, CPA6, GABRG2, PTPRN, USH2A, BCL2L13, AMIGO1, DGKE, FMN1, SNX29, TMEM215, GFAP, MNDA, CTNNA2, SPOCK2, SNAP25, PCP2, GDF2, DISC1, PRR35,
HPCAL4, CCDC177, GABARAPL1, CNKSR2, GABRA1, RIMS2, SYNDIG1L, MINAR1, ALDOC, NEBL, DNAJC6, TF, SLC9A6, REEP2, ARL4D, SGTB, RP11-810K23.6, DKK3, NDRG4, PTPRN2, DEFB131A, SNX10, MLC1, DNM3, PRKAR1B,
KLHL11, NAP1L2, KCNK9, NXPH3, PPP2R2B, NSFP1, RETREG3, RP11-141C7.2, GPR158, GAD1, HIPK3, PELI3, SYNGR1, SPHKAP, RABGEF1, RAD54B, DOK6, KLHL8, NDNF, AC073464.4, SNPH, ZNF705CP, PNRC1, CRY2, CPNE6,
WIF1, PPP1R3F, ADD1, KCND3, SYP, SAMD8, FSBP, CTD-2521M24.10, CNGA1, NAPB, LHFPL4, MXRA7, KCNJ9, PNMA8B, LRRC37A15P, HEPN1, PEBP1, KRT222, LACTBL1, SLC1A3, TMED4, HK1, GNAT2, AKAP12, CLUL1,
GAD2, SLC15A3, LY75-CD302, CAMK1D, CDKL2, PACSIN1, BBS12, TAFA3, CALB2, OTOP3, ASPHD2, ZNF782, AVPR1A, CASKIN1, NLRP6, PRKCE, SPOCK3, PCDH15, ATXN1, RS1, PRELID2, AGT, HCN1, RP11-566K19.11, GALNT15,
PCNX2, N4BP3, GDF10, STMN3, IL6ST, RCAN2, KCNIP4, OMG, CDS1, TOM1L2, MTMR7, PNMA6B, VPS37A, LPGAT1, PRSS35, FAM169A, MCUR1, ARL13B, SERPINA3, NRL, FAM78A, STPG2, LNP1, TPRG1L, STK39,
WDR7, HMGCLL1, GRIK1, ATP6V1C1, DUSP10, RP11-635O16.1, MEIS3P1, DCLK3, GABRR1, MID2, TSPYL1, SLC60A1, GAREM1, DENND4A, GSG1L2, AL356053.1, SERPINI1, PPP1R26P5, TMEM237, CNN2P8, GRTP1, TMEM196, REXO1L3P, LHFPL3, RPP25,
SYDE2, EXOC8, GASK1A, PPP1R2C, SPRYD3, FAM171B, EPHB6, PLA2G12B, KRT16P5, PIK3IP1, FAIM2, ZNF483, ZPBP, MYNN, PALS2, REXO1L4P, RP11-822E23.5, VDAC1, RP11-583F24.4, SLC8A3, SLC25A12, GABRG3, LIFR, PHLPP2, AL031601.5,
ELSPBP1, RP11-69L16.6, KBTBD4, MBD3L5, RP11-593P24.4, LRTM1, RIMS1, CALM1, CEP192, IGSF8, RP11-81B23.1, DDC, GUCY1B1, DOC2B, OR5AC2, AMFR, NETO1, KCNH5, ITPR2, DNAH7, ZNF91, SLC6A1, SLC24A4, VMA21, WDR47,
BMS1P7, ELMOD1, BSPRY, GUCA1A, RALGAPA1, GLB1L2, DIRAS2, SV2B, BHLHE23, DLGAP2, ZNF805, BRK1P2, RP11-292I17.1, HS6ST1, ELOVL4, SLC24A2, PDE8A, G6PC2, KCNA5, IGKV1OR2-6, WAPL, ZC3H6, GPR137B, RASGRP2, DSCAML1
